CREM (cAMP responsive element modulator)
Homo sapiens, ChEA3 tissue library, other lower GI

Content: genes co-expressed with the factor in samples of this tissue

Co-expressed genes (300):
NFU1, DNAJC12, LXN, MRPL13, MRPS14, C8orf76, RPL22L1, SFT2D1, ZBED11, GDF9, TMEM126A, REXO2, RP11-114H7.1, RPL35A, NIFK, SMIM20, TRIAP1, IFTAP, HCG4P5, FKBP7, FUNDC2, TATDN1, MED30, SMNDC1, TMEM14A,
RGS16, RPS27, RP11-196G11.1, FAM86C2P, RPL37A, RP11-79P5.10, TCEAL1, CHIC2, NDUFAF1, SS18L2, IFT52, ASIP, RPL7AP8, POMP, LSM6, MRPL50, NXT1, RP11-80H18.3, STAR, SNRPE, SLC25A26, EXOSC7, CAMLG, PRDX4, TEFM,
ANAPC10, UQCC4, STX8, EEF1AKMT1, TMEM126B, PINLYP, GEMIN7, AC009133.22, RRP8, MRPS22, SELENOM, DMAC1, CMC2, C18ORF21, BOLA2, GTF2A2, NTMT1, MRPS18C, SRPRB, RTL8B, MED10, HAGHL, MRPL58, RWDD1, HDDC2,
DNAJA2, EXOSC1, TMEM14C, PPIC, BORCS7, ZMAT5, S100A3, POLR1F, FAM185A, CARD16, EAPP, PLGRKT, ABHD8, TM2D2, EIF1B, MRPS28, HIKESHI, RP11-1021N1.1, SMIM10, GABARAPL2, COA4, CTC-281F24.2, FKBP3, JOSD2, KLK8,
BORCS8-MEF2B, SNURF, SUPT4H1, ANKRD13C-DT, RAB9A, ARL3, MRPL15, HVCN1, NUDT5, CRYAB, SSR3, TIMM8A, TIMM9, VAMP5, RPL32, LSM2, NCBP2AS2, DYRK4, COQ10B, NOB1, NPM3, TAF9, SDHAF3, ASPHD1, BLVRB,
ALKBH2, PARL, JAGN1, SLC9B2, WASHC3, SMIM11B, PROCR, TMEM120A, ECE2, ISG15, DCUN1D5, ZNF576, LSM5, RPS27A, NIT2, ARL13B, ZSWIM7, UBE2L6, C20orf141, UTP23, TDG, BAD, ATOX1, FABP5, KCNK4,
POLR3C, RPP25L, SNAPIN, TMEM177, POLR2K, NDUFS4, DNPH1, NUDT1, C14orf119, MRPL32, RAE1, PNPLA4, IFI35, C1orf50, TMEM35B, FKBP11, S100A4, BRK1, PLPP1, MPV17, MRPS24, EIF2B3, TIMM22, DDX50, HSPB2-C11orf52,
RPL39L, IFI6, TCEAL4, TTC9C, TIMM13, PDLIM2, MRPS10, DNAJC19, NAA20, APOC1, PCMT1, EMC7, PMS2P4, CTC-487M23.8, LAMTOR1, STARD3NL, NPRL2, C8orf88, PFDN4, GRPEL1, CFAP36, ULK4, TMED1, ST6GALNAC4, COLEC11,
FDX2, ARL10, COPS9, TH, EEF1E1, C1orf52, SEC61B, HPF1, PBDC1, CAVIN3, AIMP2, ACOT8, ACOT13, ZNRD2, HOXD11, DAMA-236L13.20, TRAM1L1, SCO2, ARMCX5, CXCL13, THYN1, ZNF593, NDUFAF2, RPLP1, RP11-475E11.9,
PPFIA2, PMF1-BGLAP, WNT2, C1orf54, RP11-404P21.8, COMMD3-BMI1, NDUFB6, ITGB1BP1, GLIPR2, TCEAL3, PSMA1, NOAZFP, COMMD1, TSFM, SPIN2B, PRAF2, CCDC124, PUS3, COMMD6, NUDCD2, ERCC1, THOC7, CHURC1, NRBF2, COPS3,
RPL26L1, NUFIP1, SKIC8, IFI27L2, RABAC1, SIRT4, THAP8, MRPL19, DCTN3, LRRC42, TMEM53, BACC1, RPL7P26, DUSP12, RPP40, MKKS, ADPRM, PSMB5, REM1, CMC1, NHP2, TSSC4, FIBP, SUMO2, FXYD5,
RP11-977G19.10, B3GAT3, MRPS23, NOSIP, GPX7, ZNF830, POLR2G, CUEDC2, ADISSP, DPM2, STX10, ARL2, CARD9, GET1, AP1S1, MCTS1, MRPS6, CHCHD6, FIS1, AC012314.1, AC012314.2, AC012314.3, AC012314.4, AC012314.5, AC012314.6
